Organism: Homo sapiens
Source: miEAA, TransmiR Tissues precursor

microRNAs (1134):
hsa-let-7a-2 hsa-let-7a-3 hsa-let-7b hsa-let-7c hsa-let-7e hsa-let-7g hsa-let-7i hsa-mir-100 hsa-mir-101-1 hsa-mir-101-2 hsa-mir-10392 hsa-mir-10393 hsa-mir-10396a hsa-mir-10397 hsa-mir-10398 hsa-mir-10399 hsa-mir-103a-1 hsa-mir-103a-2 hsa-mir-10400 hsa-mir-10522 hsa-mir-10523 hsa-mir-10525 hsa-mir-10526 hsa-mir-106b hsa-mir-107
hsa-mir-10a hsa-mir-11399 hsa-mir-11401 hsa-mir-1178 hsa-mir-1180 hsa-mir-1181 hsa-mir-1182 hsa-mir-1183 hsa-mir-1184-1 hsa-mir-1200 hsa-mir-1203 hsa-mir-1204 hsa-mir-12114 hsa-mir-12115 hsa-mir-12118 hsa-mir-12119 hsa-mir-12122 hsa-mir-12124 hsa-mir-12127 hsa-mir-12130 hsa-mir-12131 hsa-mir-12132 hsa-mir-12133 hsa-mir-12135 hsa-mir-12136
hsa-mir-1224 hsa-mir-1225 hsa-mir-1226 hsa-mir-1227 hsa-mir-1228 hsa-mir-1229 hsa-mir-1231 hsa-mir-1233-1 hsa-mir-1233-2 hsa-mir-1234 hsa-mir-1236 hsa-mir-1237 hsa-mir-1238 hsa-mir-1243 hsa-mir-1244-1 hsa-mir-1245a hsa-mir-1248 hsa-mir-1249 hsa-mir-1252 hsa-mir-1255a hsa-mir-1255b-2 hsa-mir-1256 hsa-mir-125a hsa-mir-125b-1 hsa-mir-125b-2
hsa-mir-1260b hsa-mir-1262 hsa-mir-1267 hsa-mir-1268b hsa-mir-1269a hsa-mir-1270 hsa-mir-1271 hsa-mir-1273c hsa-mir-1276 hsa-mir-1277 hsa-mir-1278 hsa-mir-128-1 hsa-mir-1281 hsa-mir-1282 hsa-mir-1284 hsa-mir-1285-1 hsa-mir-1286 hsa-mir-1287 hsa-mir-1288 hsa-mir-1289-1 hsa-mir-129-1 hsa-mir-1290 hsa-mir-1291 hsa-mir-1292 hsa-mir-1293
hsa-mir-1294 hsa-mir-1296 hsa-mir-1301 hsa-mir-1302-10 hsa-mir-1302-11 hsa-mir-1302-2 hsa-mir-1302-3 hsa-mir-1302-4 hsa-mir-1302-5 hsa-mir-1302-9 hsa-mir-1303 hsa-mir-1304 hsa-mir-1306 hsa-mir-1307 hsa-mir-130a hsa-mir-130b hsa-mir-132 hsa-mir-1322 hsa-mir-1343 hsa-mir-137 hsa-mir-138-1 hsa-mir-139 hsa-mir-140 hsa-mir-141 hsa-mir-142
hsa-mir-1469 hsa-mir-146a hsa-mir-146b hsa-mir-1470 hsa-mir-147b hsa-mir-148b hsa-mir-149 hsa-mir-150 hsa-mir-151a hsa-mir-152 hsa-mir-153-1 hsa-mir-1537 hsa-mir-1538 hsa-mir-1539 hsa-mir-155 hsa-mir-15a hsa-mir-15b hsa-mir-16-1 hsa-mir-16-2 hsa-mir-17 hsa-mir-181a-1 hsa-mir-181b-1 hsa-mir-181c hsa-mir-181d hsa-mir-1843
hsa-mir-185 hsa-mir-186 hsa-mir-187 hsa-mir-188 hsa-mir-18a hsa-mir-1908 hsa-mir-1909 hsa-mir-190a hsa-mir-191 hsa-mir-1913 hsa-mir-1914 hsa-mir-1915 hsa-mir-192 hsa-mir-193a hsa-mir-193b hsa-mir-194-2 hsa-mir-195 hsa-mir-196a-1 hsa-mir-196a-2 hsa-mir-196b hsa-mir-197 hsa-mir-1972-1 hsa-mir-1972-2 hsa-mir-1976 hsa-mir-198
hsa-mir-19a hsa-mir-19b-1 hsa-mir-200a hsa-mir-200b hsa-mir-200c hsa-mir-20a hsa-mir-21 hsa-mir-211 hsa-mir-2110 hsa-mir-2116 hsa-mir-2117 hsa-mir-212 hsa-mir-214 hsa-mir-216a hsa-mir-218-1 hsa-mir-218-2 hsa-mir-219a-1 hsa-mir-22 hsa-mir-221 hsa-mir-222 hsa-mir-2276 hsa-mir-2277 hsa-mir-2278 hsa-mir-2355 hsa-mir-23a
hsa-mir-23b hsa-mir-24-1 hsa-mir-24-2 hsa-mir-2467 hsa-mir-25 hsa-mir-2682 hsa-mir-26a-1 hsa-mir-26a-2 hsa-mir-26b hsa-mir-27a hsa-mir-27b hsa-mir-28 hsa-mir-2861 hsa-mir-2909 hsa-mir-296 hsa-mir-298 hsa-mir-29a hsa-mir-29b-1 hsa-mir-29b-2 hsa-mir-29c hsa-mir-301a hsa-mir-301b hsa-mir-3064 hsa-mir-30a hsa-mir-30b
hsa-mir-30c-1 hsa-mir-30c-2 hsa-mir-30d hsa-mir-30e hsa-mir-3116-1 hsa-mir-3116-2 hsa-mir-3117 hsa-mir-3120 hsa-mir-3121 hsa-mir-3122 hsa-mir-3124 hsa-mir-3125 hsa-mir-3126 hsa-mir-3127 hsa-mir-3128 hsa-mir-3129 hsa-mir-3130-2 hsa-mir-3131 hsa-mir-3132 hsa-mir-3133 hsa-mir-3134 hsa-mir-3135a hsa-mir-3136 hsa-mir-3137 hsa-mir-3138
hsa-mir-3139 hsa-mir-3140 hsa-mir-3142 hsa-mir-3143 hsa-mir-3145 hsa-mir-3146 hsa-mir-3148 hsa-mir-3150a hsa-mir-3153 hsa-mir-3155a hsa-mir-3155b hsa-mir-3157 hsa-mir-3158-1 hsa-mir-3158-2 hsa-mir-3159 hsa-mir-3160-1 hsa-mir-3161 hsa-mir-3162 hsa-mir-3163 hsa-mir-3164 hsa-mir-3165 hsa-mir-3166 hsa-mir-3167 hsa-mir-3170 hsa-mir-3173
hsa-mir-3174 hsa-mir-3175 hsa-mir-3176 hsa-mir-3177 hsa-mir-3178 hsa-mir-3179-1 hsa-mir-3179-2 hsa-mir-3179-3 hsa-mir-3179-4 hsa-mir-3180-1 hsa-mir-3180-2 hsa-mir-3180-3 hsa-mir-3180-4 hsa-mir-3180-5 hsa-mir-3181 hsa-mir-3183 hsa-mir-3185 hsa-mir-3188 hsa-mir-3189 hsa-mir-3190 hsa-mir-3191 hsa-mir-3192 hsa-mir-3193 hsa-mir-3194 hsa-mir-3195
hsa-mir-3196 hsa-mir-3197 hsa-mir-3198-2 hsa-mir-3199-2 hsa-mir-32 hsa-mir-3202-2 hsa-mir-320a hsa-mir-320b-1 hsa-mir-320b-2 hsa-mir-320e hsa-mir-324 hsa-mir-326 hsa-mir-330 hsa-mir-335 hsa-mir-339 hsa-mir-33a hsa-mir-33b hsa-mir-340 hsa-mir-342 hsa-mir-345 hsa-mir-346 hsa-mir-34a hsa-mir-3529 hsa-mir-3605 hsa-mir-3609
hsa-mir-361 hsa-mir-3610 hsa-mir-3611 hsa-mir-3613 hsa-mir-3614 hsa-mir-3615 hsa-mir-3618 hsa-mir-3619 hsa-mir-362 hsa-mir-3646 hsa-mir-3648-2 hsa-mir-3649 hsa-mir-3650 hsa-mir-3651 hsa-mir-3652 hsa-mir-3654 hsa-mir-3655 hsa-mir-3657 hsa-mir-3659 hsa-mir-365a hsa-mir-3660 hsa-mir-3661 hsa-mir-3662 hsa-mir-3663 hsa-mir-3665
hsa-mir-3666 hsa-mir-3668 hsa-mir-3671 hsa-mir-3677 hsa-mir-3678 hsa-mir-3679 hsa-mir-3680-1 hsa-mir-3680-2 hsa-mir-3684 hsa-mir-3686 hsa-mir-3688-2 hsa-mir-3690-1 hsa-mir-3691 hsa-mir-3692 hsa-mir-3714 hsa-mir-378a hsa-mir-378d-2 hsa-mir-378h hsa-mir-378i hsa-mir-378j hsa-mir-383 hsa-mir-3907 hsa-mir-3908 hsa-mir-3909 hsa-mir-3912
hsa-mir-3913-1 hsa-mir-3913-2 hsa-mir-3916 hsa-mir-3917 hsa-mir-3919 hsa-mir-3922 hsa-mir-3924 hsa-mir-3925 hsa-mir-3926-1 hsa-mir-3927 hsa-mir-3928 hsa-mir-3929 hsa-mir-3935 hsa-mir-3938 hsa-mir-3939 hsa-mir-3940 hsa-mir-3942 hsa-mir-3943 hsa-mir-3944 hsa-mir-3945 hsa-mir-3960 hsa-mir-3972 hsa-mir-3973 hsa-mir-3978 hsa-mir-423
hsa-mir-424 hsa-mir-425 hsa-mir-4254 hsa-mir-4256 hsa-mir-4257 hsa-mir-4258 hsa-mir-4259 hsa-mir-4260 hsa-mir-4263 hsa-mir-4266 hsa-mir-4267 hsa-mir-4274 hsa-mir-4276 hsa-mir-4279 hsa-mir-4280 hsa-mir-4282 hsa-mir-4284 hsa-mir-4287 hsa-mir-4289 hsa-mir-429 hsa-mir-4290 hsa-mir-4295 hsa-mir-4296 hsa-mir-4304 hsa-mir-4306
hsa-mir-4307 hsa-mir-4308 hsa-mir-4310 hsa-mir-4312 hsa-mir-4315-1 hsa-mir-4315-2 hsa-mir-4317 hsa-mir-4322 hsa-mir-4323 hsa-mir-4324 hsa-mir-4326 hsa-mir-4329 hsa-mir-4420 hsa-mir-4422 hsa-mir-4423 hsa-mir-4424 hsa-mir-4425 hsa-mir-4434 hsa-mir-4435-1 hsa-mir-4435-2 hsa-mir-4436b-1 hsa-mir-4437 hsa-mir-4438 hsa-mir-4439 hsa-mir-4440
hsa-mir-4441 hsa-mir-4442 hsa-mir-4443 hsa-mir-4444-1 hsa-mir-4446 hsa-mir-4447 hsa-mir-4448 hsa-mir-4449 hsa-mir-4450 hsa-mir-4451 hsa-mir-4452 hsa-mir-4453 hsa-mir-4457 hsa-mir-4458 hsa-mir-4470 hsa-mir-4471 hsa-mir-4473 hsa-mir-4474 hsa-mir-4478 hsa-mir-4479 hsa-mir-4480 hsa-mir-4481 hsa-mir-4482 hsa-mir-4485 hsa-mir-4486
hsa-mir-4488 hsa-mir-4492 hsa-mir-4495 hsa-mir-4498 hsa-mir-4499 hsa-mir-449a hsa-mir-449b hsa-mir-449c hsa-mir-4500 hsa-mir-4503 hsa-mir-4504 hsa-mir-4506 hsa-mir-4508 hsa-mir-450a-1 hsa-mir-450a-2 hsa-mir-450b hsa-mir-4511 hsa-mir-4512 hsa-mir-4513 hsa-mir-4514 hsa-mir-4515 hsa-mir-4516 hsa-mir-4517 hsa-mir-4518 hsa-mir-4519
hsa-mir-4520-2 hsa-mir-4521 hsa-mir-4522 hsa-mir-4523 hsa-mir-4525 hsa-mir-4526 hsa-mir-4527 hsa-mir-4529 hsa-mir-4530 hsa-mir-4531 hsa-mir-4534 hsa-mir-4536-1 hsa-mir-4536-2 hsa-mir-454 hsa-mir-455 hsa-mir-4633 hsa-mir-4636 hsa-mir-4637 hsa-mir-4638 hsa-mir-4639 hsa-mir-4640 hsa-mir-4641 hsa-mir-4642 hsa-mir-4645 hsa-mir-4646
hsa-mir-4647 hsa-mir-4648 hsa-mir-4650-1 hsa-mir-4651 hsa-mir-4652 hsa-mir-4653 hsa-mir-4654 hsa-mir-4655 hsa-mir-4656 hsa-mir-4657 hsa-mir-4658 hsa-mir-4659a hsa-mir-466 hsa-mir-4660 hsa-mir-4661 hsa-mir-4662a hsa-mir-4663 hsa-mir-4665 hsa-mir-4666a hsa-mir-4667 hsa-mir-4669 hsa-mir-4672 hsa-mir-4673 hsa-mir-4674 hsa-mir-4676
hsa-mir-4677 hsa-mir-4679-2 hsa-mir-4680 hsa-mir-4681 hsa-mir-4683 hsa-mir-4684 hsa-mir-4685 hsa-mir-4687 hsa-mir-4688 hsa-mir-4690 hsa-mir-4691 hsa-mir-4695 hsa-mir-4698 hsa-mir-4700 hsa-mir-4703 hsa-mir-4706 hsa-mir-4707 hsa-mir-4708 hsa-mir-4709 hsa-mir-4710 hsa-mir-4712 hsa-mir-4713 hsa-mir-4714 hsa-mir-4715 hsa-mir-4716
hsa-mir-4720 hsa-mir-4721 hsa-mir-4722 hsa-mir-4723 hsa-mir-4724 hsa-mir-4726 hsa-mir-4727 hsa-mir-4728 hsa-mir-4729 hsa-mir-4730 hsa-mir-4731 hsa-mir-4734 hsa-mir-4735 hsa-mir-4736 hsa-mir-4738 hsa-mir-4739 hsa-mir-4740 hsa-mir-4741 hsa-mir-4745 hsa-mir-4746 hsa-mir-4747 hsa-mir-4748 hsa-mir-4749 hsa-mir-4750 hsa-mir-4751
hsa-mir-4753 hsa-mir-4755 hsa-mir-4756 hsa-mir-4757 hsa-mir-4761 hsa-mir-4762 hsa-mir-4763 hsa-mir-4764 hsa-mir-4765 hsa-mir-4766 hsa-mir-4767 hsa-mir-4768 hsa-mir-4769 hsa-mir-4771-2 hsa-mir-4773-1 hsa-mir-4774 hsa-mir-4775 hsa-mir-4776-1 hsa-mir-4776-2 hsa-mir-4779 hsa-mir-4781 hsa-mir-4782 hsa-mir-4784 hsa-mir-4786 hsa-mir-4787
hsa-mir-4789 hsa-mir-4790 hsa-mir-4793 hsa-mir-4794 hsa-mir-4796 hsa-mir-4797 hsa-mir-4798 hsa-mir-4799 hsa-mir-4800 hsa-mir-4802 hsa-mir-4803 hsa-mir-4804 hsa-mir-483 hsa-mir-484 hsa-mir-486-1 hsa-mir-489 hsa-mir-491 hsa-mir-497 hsa-mir-4999 hsa-mir-499a hsa-mir-5000 hsa-mir-5001 hsa-mir-5002 hsa-mir-5003 hsa-mir-5004
hsa-mir-5006 hsa-mir-5008 hsa-mir-5009 hsa-mir-500a hsa-mir-500b hsa-mir-501 hsa-mir-5010 hsa-mir-502 hsa-mir-503 hsa-mir-504 hsa-mir-5047 hsa-mir-505 hsa-mir-5087 hsa-mir-5088 hsa-mir-5089 hsa-mir-5091 hsa-mir-5093 hsa-mir-5094 hsa-mir-5187 hsa-mir-5188 hsa-mir-5189 hsa-mir-5190 hsa-mir-5191 hsa-mir-5192 hsa-mir-5193
hsa-mir-5197 hsa-mir-521-1 hsa-mir-522 hsa-mir-532 hsa-mir-542 hsa-mir-544b hsa-mir-548aa-2 hsa-mir-548ac hsa-mir-548ah hsa-mir-548aj-1 hsa-mir-548ak hsa-mir-548al hsa-mir-548aq hsa-mir-548ar hsa-mir-548as hsa-mir-548at hsa-mir-548aw hsa-mir-548ax hsa-mir-548ay hsa-mir-548b hsa-mir-548bb hsa-mir-548c hsa-mir-548d-1 hsa-mir-548d-2 hsa-mir-548e
hsa-mir-548f-1 hsa-mir-548f-2 hsa-mir-548f-3 hsa-mir-548h-3 hsa-mir-548h-5 hsa-mir-548j hsa-mir-548k hsa-mir-548l hsa-mir-548n hsa-mir-548o-2 hsa-mir-548p hsa-mir-548s hsa-mir-548t hsa-mir-548u hsa-mir-548v hsa-mir-548z hsa-mir-550a-1 hsa-mir-550a-2 hsa-mir-550a-3 hsa-mir-550b-1 hsa-mir-551a hsa-mir-551b hsa-mir-553 hsa-mir-554 hsa-mir-555
hsa-mir-556 hsa-mir-5571 hsa-mir-5572 hsa-mir-5579 hsa-mir-558 hsa-mir-5581 hsa-mir-5582 hsa-mir-5584 hsa-mir-5585 hsa-mir-5587 hsa-mir-5588 hsa-mir-5589 hsa-mir-559 hsa-mir-5591 hsa-mir-561 hsa-mir-562 hsa-mir-564 hsa-mir-567 hsa-mir-568 hsa-mir-5682 hsa-mir-5684 hsa-mir-5687 hsa-mir-5688 hsa-mir-5689 hsa-mir-569
hsa-mir-5690 hsa-mir-5692b hsa-mir-5692c-2 hsa-mir-5695 hsa-mir-5697 hsa-mir-5699 hsa-mir-5702 hsa-mir-5703 hsa-mir-5704 hsa-mir-5705 hsa-mir-5706 hsa-mir-5708 hsa-mir-571 hsa-mir-575 hsa-mir-576 hsa-mir-578 hsa-mir-5787 hsa-mir-580 hsa-mir-581 hsa-mir-582 hsa-mir-583 hsa-mir-584 hsa-mir-585 hsa-mir-586 hsa-mir-588
hsa-mir-589 hsa-mir-591 hsa-mir-592 hsa-mir-593 hsa-mir-597 hsa-mir-598 hsa-mir-600 hsa-mir-601 hsa-mir-603 hsa-mir-604 hsa-mir-605 hsa-mir-606 hsa-mir-6068 hsa-mir-607 hsa-mir-6070 hsa-mir-6072 hsa-mir-6073 hsa-mir-6074 hsa-mir-6076 hsa-mir-6079 hsa-mir-608 hsa-mir-6080 hsa-mir-6081 hsa-mir-6084 hsa-mir-6089-1
hsa-mir-6089-2 hsa-mir-609 hsa-mir-6090 hsa-mir-611 hsa-mir-612 hsa-mir-6125 hsa-mir-6127 hsa-mir-6129 hsa-mir-613 hsa-mir-6133 hsa-mir-614 hsa-mir-615 hsa-mir-616 hsa-mir-6165 hsa-mir-618 hsa-mir-619 hsa-mir-620 hsa-mir-621 hsa-mir-623 hsa-mir-624 hsa-mir-625 hsa-mir-626 hsa-mir-627 hsa-mir-628 hsa-mir-629
hsa-mir-630 hsa-mir-632 hsa-mir-634 hsa-mir-635 hsa-mir-636 hsa-mir-637 hsa-mir-638 hsa-mir-639 hsa-mir-640 hsa-mir-641 hsa-mir-642a hsa-mir-643 hsa-mir-646 hsa-mir-647 hsa-mir-648 hsa-mir-649 hsa-mir-6499 hsa-mir-6501 hsa-mir-6502 hsa-mir-6504 hsa-mir-6505 hsa-mir-6506 hsa-mir-6508 hsa-mir-6510 hsa-mir-6511a-1
hsa-mir-6511a-2 hsa-mir-6511a-3 hsa-mir-6511b-1 hsa-mir-6512 hsa-mir-6513 hsa-mir-6514 hsa-mir-6515 hsa-mir-6516 hsa-mir-652 hsa-mir-6529 hsa-mir-653 hsa-mir-658 hsa-mir-659 hsa-mir-660 hsa-mir-661 hsa-mir-663a hsa-mir-663b hsa-mir-664a hsa-mir-664b hsa-mir-671 hsa-mir-6715a hsa-mir-6716 hsa-mir-6717 hsa-mir-6719 hsa-mir-6721
hsa-mir-6726 hsa-mir-6727 hsa-mir-6728 hsa-mir-6729 hsa-mir-6730 hsa-mir-6731 hsa-mir-6732 hsa-mir-6733 hsa-mir-6734 hsa-mir-6735 hsa-mir-6736 hsa-mir-6737 hsa-mir-6738 hsa-mir-6739 hsa-mir-6740 hsa-mir-6741 hsa-mir-6742 hsa-mir-6743 hsa-mir-6744 hsa-mir-6745 hsa-mir-6747 hsa-mir-6748 hsa-mir-6749 hsa-mir-675 hsa-mir-6750
hsa-mir-6751 hsa-mir-6752 hsa-mir-6753 hsa-mir-6754 hsa-mir-6755 hsa-mir-6756 hsa-mir-6757 hsa-mir-6758 hsa-mir-6759 hsa-mir-676 hsa-mir-6760 hsa-mir-6761 hsa-mir-6762 hsa-mir-6764 hsa-mir-6766 hsa-mir-6767 hsa-mir-6768 hsa-mir-6769a hsa-mir-6769b hsa-mir-6770-1 hsa-mir-6770-2 hsa-mir-6770-3 hsa-mir-6771 hsa-mir-6772 hsa-mir-6773
hsa-mir-6774 hsa-mir-6775 hsa-mir-6776 hsa-mir-6777 hsa-mir-6778 hsa-mir-6779 hsa-mir-6780a hsa-mir-6780b hsa-mir-6781 hsa-mir-6782 hsa-mir-6783 hsa-mir-6784 hsa-mir-6785 hsa-mir-6786 hsa-mir-6787 hsa-mir-6789 hsa-mir-6790 hsa-mir-6791 hsa-mir-6793 hsa-mir-6794 hsa-mir-6796 hsa-mir-6797 hsa-mir-6798 hsa-mir-6799 hsa-mir-6800
hsa-mir-6801 hsa-mir-6802 hsa-mir-6803 hsa-mir-6804 hsa-mir-6805 hsa-mir-6806 hsa-mir-6807 hsa-mir-6809 hsa-mir-6810 hsa-mir-6811 hsa-mir-6812 hsa-mir-6815 hsa-mir-6816 hsa-mir-6817 hsa-mir-6818 hsa-mir-6819 hsa-mir-6820 hsa-mir-6821 hsa-mir-6822 hsa-mir-6823 hsa-mir-6824 hsa-mir-6825 hsa-mir-6826 hsa-mir-6827 hsa-mir-6828
hsa-mir-6829 hsa-mir-6831 hsa-mir-6832 hsa-mir-6833 hsa-mir-6834 hsa-mir-6835 hsa-mir-6836 hsa-mir-6837 hsa-mir-6838 hsa-mir-6839 hsa-mir-6840 hsa-mir-6841 hsa-mir-6842 hsa-mir-6843 hsa-mir-6844 hsa-mir-6845 hsa-mir-6848 hsa-mir-6849 hsa-mir-6850 hsa-mir-6851 hsa-mir-6852 hsa-mir-6853 hsa-mir-6854 hsa-mir-6855 hsa-mir-6856
hsa-mir-6857 hsa-mir-6859-1 hsa-mir-6859-3 hsa-mir-6860 hsa-mir-6861 hsa-mir-6862-1 hsa-mir-6862-2 hsa-mir-6864 hsa-mir-6865 hsa-mir-6866 hsa-mir-6867 hsa-mir-6868 hsa-mir-6869 hsa-mir-6870 hsa-mir-6871 hsa-mir-6872 hsa-mir-6873 hsa-mir-6874 hsa-mir-6875 hsa-mir-6876 hsa-mir-6877 hsa-mir-6878 hsa-mir-6879 hsa-mir-6880 hsa-mir-6882
hsa-mir-6883 hsa-mir-6884 hsa-mir-6885 hsa-mir-6886 hsa-mir-6887 hsa-mir-6888 hsa-mir-6889 hsa-mir-6890 hsa-mir-6891 hsa-mir-6892 hsa-mir-6893 hsa-mir-7-1 hsa-mir-7-3 hsa-mir-708 hsa-mir-7106 hsa-mir-7109 hsa-mir-711 hsa-mir-7111 hsa-mir-7112 hsa-mir-7113 hsa-mir-7114 hsa-mir-7150 hsa-mir-7151 hsa-mir-7153 hsa-mir-7155
hsa-mir-7157 hsa-mir-7161 hsa-mir-7162 hsa-mir-744 hsa-mir-760 hsa-mir-761 hsa-mir-762 hsa-mir-765 hsa-mir-766 hsa-mir-769 hsa-mir-770 hsa-mir-7703 hsa-mir-7704 hsa-mir-7705 hsa-mir-7706 hsa-mir-7843 hsa-mir-7844 hsa-mir-7845 hsa-mir-7847 hsa-mir-7849 hsa-mir-7850 hsa-mir-7851 hsa-mir-7853 hsa-mir-7854 hsa-mir-7855
hsa-mir-7856 hsa-mir-7973-2 hsa-mir-7974 hsa-mir-7976 hsa-mir-7977 hsa-mir-7978 hsa-mir-8055 hsa-mir-8059 hsa-mir-8063 hsa-mir-8066 hsa-mir-8067 hsa-mir-8070 hsa-mir-8072 hsa-mir-8073 hsa-mir-8075 hsa-mir-8077 hsa-mir-8078 hsa-mir-8082 hsa-mir-8085 hsa-mir-8086 hsa-mir-8087 hsa-mir-8089 hsa-mir-873 hsa-mir-874 hsa-mir-876
hsa-mir-877 hsa-mir-887 hsa-mir-9-1 hsa-mir-9-2 hsa-mir-9-3 hsa-mir-921 hsa-mir-922 hsa-mir-92a-1 hsa-mir-92b hsa-mir-93 hsa-mir-933 hsa-mir-935 hsa-mir-936 hsa-mir-937 hsa-mir-938 hsa-mir-939 hsa-mir-940 hsa-mir-941-1 hsa-mir-941-2 hsa-mir-941-3 hsa-mir-941-4 hsa-mir-941-5 hsa-mir-942 hsa-mir-943 hsa-mir-944
hsa-mir-95 hsa-mir-9718 hsa-mir-9898 hsa-mir-9900 hsa-mir-9901 hsa-mir-9902-1 hsa-mir-9986 hsa-mir-99a hsa-mir-99b

microRNA set: Adipocyte
